# regulation of translational initiation (GO:0006446)

Organism: Caenorhabditis elegans
Source: WormEnrichr library GO Biological Process AutoRIF
Set type: genes linked to the term through PubMed papers that mention both

Genes (37):
abcf-3, ain-1, ain-2, alg-1, alg-2, cdk-1, ced-9, csq-1, daf-12, daf-16, daf-2, egl-1, egl-15, eif-3.J, gcn-1, gld-1, gld-2, ife-1, ife-4, ifg-1, kin-29, lin-14, lin-28, lin-41, meg-1,
mel-26, mex-3, mrpl-36, octr-1, oma-1, oma-2, pal-1, pgl-1, plx-1, rps-3A, rsks-1, spn-4
